post-embryonic retina morphogenesis in camera-type eye
Rattus norvegicus, Gene Ontology annotations

The process in which the anatomical structure of the retina is generated and organized in a camera-type eye during the post-embryonic life stage.

Identifier: GO:0060060
Parent terms: is a post-embryonic animal morphogenesis; part of retina morphogenesis in camera-type eye
Aspect: biological process
Evidence codes: ISO sequence orthology

Genes annotated directly (4):
- Ccdc66 (coiled-coil domain containing 66): acts upstream of or within, ISO
- Crb1 (crumbs cell polarity complex component 1): acts upstream of or within, ISO | involved in, ISO
- Dscam (DS cell adhesion molecule): acts upstream of or within, ISO
- Grk1 (G protein-coupled receptor kinase 1): acts upstream of or within, ISO
